GO term: regulation of neuroinflammatory response
Species: Sus scrofa
Database: Gene Ontology annotations
Description: Any process that modulates the frequency, rate or extent of neuroinflammatory response.
Identifier: GO:0150077
Parent terms: is a regulation of inflammatory response
Regulates: regulates neuroinflammatory response
Child terms with annotated genes: positive regulation of neuroinflammatory response (8); negative regulation of neuroinflammatory response (6); regulation of microglial cell activation (8)
Aspect: biological process
Evidence codes: IEA electronic annotation

Genes annotated directly: involved in, IEA (6):
- TNFRSF1B (TNF receptor superfamily member 1B)
- CD200R1 (CD200 receptor 1)
- PTGS2 (prostaglandin-endoperoxide synthase 2)
- DAGLA (diacylglycerol lipase alpha)
- SPHK1 (sphingosine kinase 1)
- CD200R1L (CD200 receptor 1 like)

Further genes annotated to more specific terms (12):
- CALHM2 (calcium homeostasis modulator family member 2)
- CST7 (cystatin F)
- LOC100517427
- MAPK3 (mitogen-activated protein kinase 3)
- MMP8 (matrix metallopeptidase 8)
- NR1D1 (nuclear receptor subfamily 1 group D member 1)
- NUPR1 (nuclear protein 1, transcriptional regulator)
- PLCG2 (phospholipase C gamma 2)
- STAP1 (signal transducing adaptor family member 1)
- TAFA3 (TAFA chemokine like family member 3)
- TREM2 (triggering receptor expressed on myeloid cells 2)
- TTBK1 (tau tubulin kinase 1)
